Organism: Xenopus tropicalis
Source: Gene Ontology annotations
Aspect: biological process
Evidence codes: IBA biological aspect of ancestor; ISS sequence or structural similarity

Genes annotated directly (2):
- mgat4a (alpha-1,3-mannosyl-glycoprotein 4-beta-N-acetylglucosaminyltransferase A): acts upstream of or within, ISS
- hyi (hydroxypyruvate isomerase (putative)): involved in, IBA

Further genes annotated to more specific terms (1):
- agxt2 (alanine--glyoxylate aminotransferase 2)

GO term: glyoxylate metabolic process
The chemical reactions and pathways involving glyoxylate, the anion of glyoxylic acid, HOC-COOH.
Identifier: GO:0046487
Synonyms: glyoxylate metabolism
Parent terms: is a aldehyde metabolic process; is a monocarboxylic acid metabolic process
Child terms with annotated genes: glyoxylate catabolic process (1)
